# LPA(0:0/18:2(9Z,12Z))

Organism: Homo sapiens
Source: Harmonizome dataset HMDB Metabolites of Enzymes
Set type: metabolite
Association: protein-metabolite associations by manual literature curation
Measurement: association by literature curation

Genes (41):
- ACP6 (acid phosphatase 6, lysophosphatidic)
- AGK (acylglycerol kinase)
- AGPAT1 (1-acylglycerol-3-phosphate O-acyltransferase 1)
- AGPAT2 (1-acylglycerol-3-phosphate O-acyltransferase 2)
- AGPAT3 (1-acylglycerol-3-phosphate O-acyltransferase 3)
- AGPAT4 (1-acylglycerol-3-phosphate O-acyltransferase 4)
- AGPAT5 (1-acylglycerol-3-phosphate O-acyltransferase 5)
- CDS1 (CDP-diacylglycerol synthase 1)
- CDS2 (CDP-diacylglycerol synthase 2)
- DGKA (diacylglycerol kinase alpha)
- DGKB (diacylglycerol kinase beta)
- DGKD (diacylglycerol kinase delta)
- DGKE (diacylglycerol kinase epsilon)
- DGKH (diacylglycerol kinase eta)
- DGKI (diacylglycerol kinase iota)
- DGKQ (diacylglycerol kinase theta)
- DGKZ (diacylglycerol kinase zeta)
- ENPP2 (ectonucleotide pyrophosphatase/phosphodiesterase 2)
- GPAT3 (glycerol-3-phosphate acyltransferase 3)
- GPAT4 (glycerol-3-phosphate acyltransferase 4)
- GPLD1 (glycosylphosphatidylinositol specific phospholipase D1)
- LCLAT1 (lysocardiolipin acyltransferase 1)
- LIPH (lipase H)
- LIPI (lipase I)
- LPAR1 (lysophosphatidic acid receptor 1)
- LPAR2 (lysophosphatidic acid receptor 2)
- LPAR3 (lysophosphatidic acid receptor 3)
- LPAR4 (lysophosphatidic acid receptor 4)
- LPAR5 (lysophosphatidic acid receptor 5)
- LPAR6 (lysophosphatidic acid receptor 6)
- LPCAT1 (lysophosphatidylcholine acyltransferase 1)
- LPCAT2 (lysophosphatidylcholine acyltransferase 2)
- LPCAT4 (lysophosphatidylcholine acyltransferase 4)
- LPGAT1 (lysophosphatidylglycerol acyltransferase 1)
- PLD2 (phospholipase D2)
- PLPP1 (phospholipid phosphatase 1)
- PLPP2 (phospholipid phosphatase 2)
- PLPP3 (phospholipid phosphatase 3)
- PLPPR4 (phospholipid phosphatase related 4)
- PTK2 (protein tyrosine kinase 2)
- PTK2B (protein tyrosine kinase 2 beta)

Link: http://www.hmdb.ca/metabolites/HMDB07852
